cep162
Danio rerio, FishEnrichr library GO Biological Process 2018

Set type: genes annotated to a Gene Ontology biological process

Genes (53):
septin7b, ccdc40, si:dkey-23f9, septin4a, ptpdc1b, foxj1b, odad4, ocrl, tekt2, rpgrb, arl3l2, dnmbp, ift54, si:ch211-185a18, septin5a, fto, si:dkey-165a24, fgfr2, pax2a, flncb, cfl1, nek1, parvb, arl3b, tekt1,
foxj1a, mak, septin5b, arl6, cfap263, ift56, ptpdc1a, ttc36, snx10a, septin7a, elmo1, ehd1a, cdh2, slc12a8, tekt4, ak5, sav1, cfap161, tmem237b, cfap298, kif3a, akap12b, tcp10, gmnn, tekt3,
cfap20, clrn1, arl3l1
